# Charcot-Marie-Tooth disease type 2B

Organism: Rattus norvegicus
Source: Rat Genome Database disease ontology annotations
Evidence codes: ISO sequence orthology; ISS sequence or structural similarity

A Charcot-Marie-Tooth disease type 2 that has material basis in heterozygous mutation in the RAB7 gene on chromosome 3q21.

Genes annotated directly (3):
- Rab7a (RAB7A, member RAS oncogene family): ISO from CTD; ISO from OMIM; ISO from ClinVar PMID:15455439; 1 more
- Scn10a (sodium voltage-gated channel alpha subunit 10): ISO from ClinVar PMID:25741868
- Septin9 (septin 9): ISO from ClinVar

Identifier: DOID:0110159
Synonyms: Charcot-Marie-Tooth disease, autosomal dominant, type 2B; Charcot-Marie-Tooth disease, axonal, Type 2B; Charcot-Marie-Tooth disease, neuronal, Type 2B; Charcot-Marie-Tooth Neuropathy, Type 2B; CMT 2B; CMT2B
Parent terms: is a Charcot-Marie-Tooth disease type 2; is a autosomal dominant disease
